ATG5 (Homo sapiens): relations recorded in MSigDB transcription factor motif sets

ATG5 has its expression controlled by ATF2; ATF3; ATF4 [PMID 37976928]; CREB1; E4F1; ELK1; GABPA; GABPB2; JUN; MAX; MYC; SP1.